mismatch repair cancer syndrome 3
Homo sapiens, GenCC gene-disease validity submissions

Identifier: MONDO:0030841

Genes (1):
- MSH6 (mutS homolog 6): strong (autosomal recessive, Labcorp Genetics (formerly Invitae)) PMID:18269114 PMID:24362816; definitive (autosomal recessive, Laboratory for Molecular Medicine); definitive (autosomal recessive, G2P) PMID:26318770
